Relations of Homo sapiens RYR3 in MSigDB transcription factor motif sets, through Pathway Commons

RYR3 has its expression controlled by ESRRA; LEF1; SF1; TCF3.